Organism: Homo sapiens
Source: Harmonizome dataset CTD Gene-Disease Associations
Set type: disease
Association: gene-disease associations by manual literature curation
Measurement: association by literature curation

Genes (8):
- SCN1B (sodium voltage-gated channel beta subunit 1)
- SCN1A (sodium voltage-gated channel alpha subunit 1)
- GABRG2 (gamma-aminobutyric acid type A receptor subunit gamma2)
- IMPA2 (inositol monophosphatase 2)
- SCN2A (sodium voltage-gated channel alpha subunit 2)
- ANO3 (anoctamin 3)
- STX1B (syntaxin 1B)
- CYP2C19 (cytochrome P450 family 2 subfamily C member 19)

Gene set: Seizures, Febrile
Link: http://ctdbase.org/detail.go?type=disease&acc=MESH:D003294
